# Unrestricted somatic stem cell, Undefined

Organism: Homo sapiens
Source: CellMarker 2.0
Tissue: Undefined
Condition: normal

Marker genes (6):
- THY1 (Thy-1 cell surface antigen): reported as CD90; experiment (PMID 23054438)
- ENG (endoglin): experiment (PMID 23054438)
- NT5E (5'-nucleotidase ecto): reported as CD73; experiment (PMID 23054438)
- CD34 (CD34 molecule): experiment (PMID 23054438)
- ALCAM (activated leukocyte cell adhesion molecule): reported as CD166; experiment (PMID 23054438)
- CD44 (CD44 molecule (IN blood group)): experiment (PMID 23054438)

Cell Ontology: CL:0000723
Papers: Exploring the enkephalinergic differentiation potential in adult stem cells for cell therapy and drug screening implications. In vitro cellular & developmental biology. Animal 2012 (PMID 23054438)
